# establishment of planar polarity of follicular epithelium

Organism: Drosophila melanogaster
Source: Gene Ontology annotations
Aspect: biological process
Evidence codes: IMP mutant phenotype

Coordinated organization of groups of cells in the plane of a follicular epithelium, such that they all orient to similar coordinates.

Genes annotated directly (2):
- kug (kugelei): involved in, IMP PMID:19906848; IMP PMID:26903538
- Abi (Abelson interacting protein): involved in, IMP PMID:26903538

Identifier: GO:0042247
Parent terms: is a establishment of planar polarity; is a establishment or maintenance of polarity of follicular epithelium
